# cell proliferation involved in kidney development

Organism: Canis lupus familiaris
Source: Gene Ontology annotations
Aspect: biological process
Evidence codes: IEA electronic annotation

The multiplication or reproduction of cells, resulting in the expansion of the population in the kidney.

Genes annotated directly (1):
- OSR1 (odd-skipped related transcription factor 1): involved in, IEA

Further genes annotated to more specific terms (3):
BMP7, GPC3, PDGFRB

Identifier: GO:0072111
Parent terms: is a cell population proliferation; part of kidney development
Child terms with annotated genes: glomerular mesangial cell proliferation (1); kidney mesenchymal cell proliferation (1); mesenchymal cell proliferation involved in ureteric bud development (1); cell proliferation involved in metanephros development (3)
